microRNA set: Glioblastoma multiforme
Species: Homo sapiens
Database: miEAA, MNDR precursor

microRNAs (83):
hsa-let-7f-2 hsa-mir-1-1 hsa-mir-1-2 hsa-mir-103a-1 hsa-mir-103a-2 hsa-mir-103b-1 hsa-mir-103b-2 hsa-mir-105-1 hsa-mir-105-2 hsa-mir-1233-1 hsa-mir-1233-2 hsa-mir-1285-1 hsa-mir-1285-2 hsa-mir-1302-1 hsa-mir-1302-2 hsa-mir-1302-3 hsa-mir-1302-4 hsa-mir-1302-5 hsa-mir-1302-6 hsa-mir-1302-7 hsa-mir-1302-8 hsa-mir-133a-2 hsa-mir-135a-1 hsa-mir-135a-2 hsa-mir-138-2
hsa-mir-194-1 hsa-mir-194-2 hsa-mir-199a-1 hsa-mir-199a-2 hsa-mir-24-1 hsa-mir-29b-2 hsa-mir-3130-1 hsa-mir-3130-2 hsa-mir-3179-1 hsa-mir-3179-2 hsa-mir-3179-3 hsa-mir-320b-1 hsa-mir-320b-2 hsa-mir-320c-1 hsa-mir-320c-2 hsa-mir-320d-1 hsa-mir-320d-2 hsa-mir-378d-1 hsa-mir-378d-2 hsa-mir-450a-1 hsa-mir-450a-2 hsa-mir-509-1 hsa-mir-509-2 hsa-mir-509-3 hsa-mir-512-1
hsa-mir-512-2 hsa-mir-513a-1 hsa-mir-513a-2 hsa-mir-514a-1 hsa-mir-514a-2 hsa-mir-514a-3 hsa-mir-515-1 hsa-mir-515-2 hsa-mir-516a-1 hsa-mir-516a-2 hsa-mir-516b-1 hsa-mir-516b-2 hsa-mir-518a-1 hsa-mir-518a-2 hsa-mir-519a-1 hsa-mir-519a-2 hsa-mir-521-1 hsa-mir-521-2 hsa-mir-526a-1 hsa-mir-526a-2 hsa-mir-548a-1 hsa-mir-548a-2 hsa-mir-548a-3 hsa-mir-548d-1 hsa-mir-548d-2
hsa-mir-550a-1 hsa-mir-550a-2 hsa-mir-550a-3 hsa-mir-550b-1 hsa-mir-550b-2 hsa-mir-941-1 hsa-mir-941-3 hsa-mir-941-4
